Regulon: AT5G02460 binding targets (part 2 of 4)
Species: Arabidopsis thaliana
Database: Plant Cistrome DAP-seq (O'Malley et al. 2016)
Family: C2C2dof
Product: Dof-type zinc finger DNA-binding family protein
GEO sample: GSM1925175
Assay: DAP-seq on native, methylated leaf genomic DNA
Peaks: 30519
Target rule: peak summit from 1,000 bp upstream to 200 bp downstream of the gene start

Genes with a peak near their start, continued:
AT2G23780, AT2G23790, AT2G23830, AT2G23834, AT2G23890, AT2G23945, AT2G23950, AT2G24030, AT2G24040, AT2G24060, AT2G24140, AT2G24230, AT2G24250, AT2G24285, AT2G24290, AT2G24330, AT2G24350, AT2G24360, AT2G24440, AT2G24513, AT2G24530, AT2G24545, AT2G24615, AT2G24617, AT2G24693,
AT2G24696, AT2G24700, AT2G24755, AT2G24800, AT2G24810, AT2G24880, AT2G24945, AT2G24950, AT2G24970, AT2G24990, AT2G25070, AT2G25130, AT2G25220, AT2G25250, AT2G25270, AT2G25320, AT2G25370, AT2G25430, AT2G25460, AT2G25480, AT2G25482, AT2G25560, AT2G25565, AT2G25590, AT2G25625,
AT2G25650, AT2G25670, AT2G25690, AT2G25697, AT2G25737, AT2G25780, AT2G25790, AT2G25830, AT2G25910, AT2G25920, AT2G25950, AT2G25970, AT2G26030, AT2G26050, AT2G26120, AT2G26160, AT2G26190, AT2G26230, AT2G26267, AT2G26270, AT2G26340, AT2G26380, AT2G26390, AT2G26440, AT2G26520,
AT2G26600, AT2G26680, AT2G26692, AT2G26695, AT2G26720, AT2G26730, AT2G26800, AT2G26810, AT2G26860, AT2G26865, AT2G26882, AT2G27060, AT2G27090, AT2G27130, AT2G27140, AT2G27160, AT2G27228, AT2G27229, AT2G27270, AT2G27280, AT2G27310, AT2G27389, AT2G27402, AT2G27420, AT2G27500,
AT2G27505, AT2G27520, AT2G27535, AT2G27560, AT2G27570, AT2G27650, AT2G27680, AT2G27700, AT2G27710, AT2G27730, AT2G27740, AT2G27770, AT2G27830, AT2G27850, AT2G28010, AT2G28060, AT2G28080, AT2G28085, AT2G28120, AT2G28130, AT2G28140, AT2G28150, AT2G28220, AT2G28270, AT2G28310,
AT2G28315, AT2G28330, AT2G28360, AT2G28400, AT2G28401, AT2G28410, AT2G28480, AT2G28510, AT2G28540, AT2G28570, AT2G28580, AT2G28590, AT2G28620, AT2G28660, AT2G28671, AT2G28710, AT2G28720, AT2G28770, AT2G28780, AT2G28810, AT2G28870, AT2G29065, AT2G29250, AT2G29260, AT2G29300,
AT2G29320, AT2G29430, AT2G29770, AT2G29780, AT2G29790, AT2G29800, AT2G29810, AT2G29860, AT2G29910, AT2G29920, AT2G29995, AT2G30020, AT2G30032, AT2G30050, AT2G30090, AT2G30115, AT2G30160, AT2G30220, AT2G30270, AT2G30300, AT2G30310, AT2G30320, AT2G30350, AT2G30362, AT2G30380,
AT2G30450, AT2G30460, AT2G30540, AT2G30550, AT2G30600, AT2G30615, AT2G30620, AT2G30650, AT2G30670, AT2G30690, AT2G30695, AT2G30700, AT2G30710, AT2G30740, AT2G30766, AT2G30840, AT2G30850, AT2G30890, AT2G30930, AT2G30933, AT2G30940, AT2G30942, AT2G30960, AT2G30984, AT2G31050,
AT2G31090, AT2G31110, AT2G31140, AT2G31210, AT2G31271, AT2G31335, AT2G31345, AT2G31370, AT2G31390, AT2G31420, AT2G31425, AT2G31480, AT2G31490, AT2G31540, AT2G31620, AT2G31710, AT2G31730, AT2G31800, AT2G31810, AT2G31820, AT2G31920, AT2G31930, AT2G31940, AT2G31981, AT2G32000,
AT2G32060, AT2G32090, AT2G32110, AT2G32190, AT2G32200, AT2G32210, AT2G32240, AT2G32275, AT2G32280, AT2G32295, AT2G32310, AT2G32315, AT2G32470, AT2G32487, AT2G32520, AT2G32710, AT2G32730, AT2G32760, AT2G32785, AT2G32788, AT2G32795, AT2G32820, AT2G32850, AT2G32880, AT2G32885,
AT2G33170, AT2G33180, AT2G33200, AT2G33320, AT2G33350, AT2G33360, AT2G33400, AT2G33435, AT2G33490, AT2G33509, AT2G33520, AT2G33620, AT2G33720, AT2G33793, AT2G33830, AT2G33840, AT2G33845, AT2G34000, AT2G34080, AT2G34110, AT2G34123, AT2G34140, AT2G34150, AT2G34185, AT2G34186,
AT2G34190, AT2G34200, AT2G34224, AT2G34230, AT2G34290, AT2G34310, AT2G34320, AT2G34340, AT2G34350, AT2G34380, AT2G34400, AT2G34510, AT2G34540, AT2G34585, AT2G34590, AT2G34620, AT2G34655, AT2G34670, AT2G34730, AT2G34810, AT2G34890, AT2G34910, AT2G34950, AT2G35030, AT2G35080,
AT2G35090, AT2G35120, AT2G35130, AT2G35155, AT2G35170, AT2G35250, AT2G35260, AT2G35280, AT2G35310, AT2G35360, AT2G35390, AT2G35540, AT2G35580, AT2G35585, AT2G35680, AT2G35733, AT2G35736, AT2G35810, AT2G35820, AT2G35880, AT2G35900, AT2G36140, AT2G36150, AT2G36160, AT2G36180,
AT2G36200, AT2G36290, AT2G36295, AT2G36325, AT2G36340, AT2G36355, AT2G36410, AT2G36500, AT2G36520, AT2G36550, AT2G36560, AT2G36570, AT2G36571, AT2G36580, AT2G36600, AT2G36632, AT2G36650, AT2G36695, AT2G36724, AT2G36881, AT2G36885, AT2G36916, AT2G36950, AT2G37030, AT2G37035,
AT2G37050, AT2G37100, AT2G37110, AT2G37130, AT2G37150, AT2G37160, AT2G37200, AT2G37220, AT2G37290, AT2G37420, AT2G37435, AT2G37520, AT2G37530, AT2G37540, AT2G37555, AT2G37600, AT2G37650, AT2G37800, AT2G37810, AT2G37820, AT2G37870, AT2G37880, AT2G37900, AT2G37910, AT2G37930,
AT2G37975, AT2G38090, AT2G38150, AT2G38240, AT2G38250, AT2G38370, AT2G38410, AT2G38420, AT2G38430, AT2G38510, AT2G38550, AT2G38610, AT2G38660, AT2G38680, AT2G38710, AT2G38730, AT2G38800, AT2G38830, AT2G38920, AT2G38970, AT2G38995, AT2G39130, AT2G39240, AT2G39280, AT2G39300,
AT2G39320, AT2G39390, AT2G39400, AT2G39410, AT2G39445, AT2G39560, AT2G39710, AT2G39725, AT2G39790, AT2G39850, AT2G39851, AT2G39855, AT2G39860, AT2G39870, AT2G39920, AT2G39950, AT2G39975, AT2G39980, AT2G40070, AT2G40081, AT2G40095, AT2G40110, AT2G40116, AT2G40120, AT2G40200,
AT2G40205, AT2G40230, AT2G40233, AT2G40240, AT2G40250, AT2G40260, AT2G40270, AT2G40290, AT2G40350, AT2G40360, AT2G40390, AT2G40400, AT2G40430, AT2G40440, AT2G40480, AT2G40500, AT2G40520, AT2G40530, AT2G40560, AT2G40570, AT2G40620, AT2G40630, AT2G40745, AT2G40760, AT2G40780,
AT2G40802, AT2G40815, AT2G40820, AT2G40910, AT2G40935, AT2G40995, AT2G41060, AT2G41080, AT2G41170, AT2G41190, AT2G41225, AT2G41231, AT2G41250, AT2G41330, AT2G41410, AT2G41445, AT2G41451, AT2G41550, AT2G41620, AT2G41640, AT2G41705, AT2G41800, AT2G41820, AT2G41835, AT2G41890,
AT2G41905, AT2G41910, AT2G41920, AT2G41930, AT2G41960, AT2G41980, AT2G42005, AT2G42030, AT2G42040, AT2G42080, AT2G42100, AT2G42190, AT2G42320, AT2G42340, AT2G42350, AT2G42360, AT2G42460, AT2G42480, AT2G42485, AT2G42560, AT2G42640, AT2G42650, AT2G42670, AT2G42720, AT2G42730,
AT2G42835, AT2G42910, AT2G42970, AT2G42975, AT2G43018, AT2G43090, AT2G43110, AT2G43120, AT2G43160, AT2G43230, AT2G43240, AT2G43250, AT2G43320, AT2G43340, AT2G43371, AT2G43440, AT2G43445, AT2G43450, AT2G43480, AT2G43530, AT2G43535, AT2G43720, AT2G43730, AT2G43760, AT2G43795,
AT2G43850, AT2G43865, AT2G43945, AT2G43990, AT2G44000, AT2G44010, AT2G44070, AT2G44090, AT2G44120, AT2G44130, AT2G44210, AT2G44220, AT2G44250, AT2G44255, AT2G44280, AT2G44290, AT2G44300, AT2G44304, AT2G44310, AT2G44360, AT2G44430, AT2G44581, AT2G44600, AT2G44660, AT2G44670,
AT2G44760, AT2G44800, AT2G44870, AT2G44930, AT2G44940, AT2G45060, AT2G45126, AT2G45161, AT2G45300, AT2G45340, AT2G45360, AT2G45380, AT2G45390, AT2G45434, AT2G45460, AT2G45540, AT2G45590, AT2G45820, AT2G45850, AT2G46060, AT2G46100, AT2G46140, AT2G46200, AT2G46250, AT2G46308,
AT2G46320, AT2G46360, AT2G46380, AT2G46420, AT2G46455, AT2G46460, AT2G46550, AT2G46567, AT2G46572, AT2G46580, AT2G46630, AT2G46780, AT2G46787, AT2G46810, AT2G46890, AT2G46900, AT2G46915, AT2G46940, AT2G47120, AT2G47150, AT2G47250, AT2G47280, AT2G47390, AT2G47500, AT2G47670,
AT2G47790, AT2G47960, AT2G47970, AT2G48020, AT2G48030, AT2G48075, AT2G48080, AT2G48090, AT2G48100, AT3G01060, AT3G01175, AT3G01210, AT3G01270, AT3G01300, AT3G01310, AT3G01325, AT3G01327, AT3G01350, AT3G01380, AT3G01450, AT3G01490, AT3G01516, AT3G01660, AT3G01690, AT3G01710,
AT3G01750, AT3G01810, AT3G01870, AT3G01960, AT3G02070, AT3G02120, AT3G02160, AT3G02220, AT3G02242, AT3G02250, AT3G02270, AT3G02290, AT3G02300, AT3G02315, AT3G02320, AT3G02360, AT3G02370, AT3G02400, AT3G02468, AT3G02480, AT3G02490, AT3G02500, AT3G02510, AT3G02560, AT3G02620,
AT3G02690, AT3G02700, AT3G02710, AT3G02740, AT3G02750, AT3G02760, AT3G02770, AT3G02790, AT3G02880, AT3G02910, AT3G03000, AT3G03010, AT3G03020, AT3G03100, AT3G03240, AT3G03270, AT3G03341, AT3G03350, AT3G03430, AT3G03440, AT3G03460, AT3G03500, AT3G03510, AT3G03550, AT3G03570,
AT3G03700, AT3G03726, AT3G03770, AT3G03790, AT3G03880, AT3G03940, AT3G04000, AT3G04040, AT3G04050, AT3G04170, AT3G04250, AT3G04300, AT3G04350, AT3G04470, AT3G04545, AT3G04590, AT3G04600, AT3G04700, AT3G04732, AT3G04855, AT3G04860, AT3G04920, AT3G04960, AT3G04990, AT3G05050,
AT3G05100, AT3G05110, AT3G05180, AT3G05190, AT3G05193, AT3G05220, AT3G05230, AT3G05270, AT3G05320, AT3G05327, AT3G05390, AT3G05450, AT3G05460, AT3G05470, AT3G05500, AT3G05525, AT3G05540, AT3G05545, AT3G05570, AT3G05600, AT3G05602, AT3G05620, AT3G05625, AT3G05640, AT3G05725,
AT3G05741, AT3G05746, AT3G05858, AT3G05900, AT3G05910, AT3G05936, AT3G05937, AT3G05940, AT3G05975, AT3G06019, AT3G06070, AT3G06090, AT3G06125, AT3G06142, AT3G06145, AT3G06150, AT3G06160, AT3G06200, AT3G06330, AT3G06340, AT3G06390, AT3G06410, AT3G06435, AT3G06455, AT3G06545,
AT3G06590, AT3G06620, AT3G06640, AT3G06660, AT3G06750, AT3G06760, AT3G06770, AT3G06778, AT3G06880, AT3G06890, AT3G06895, AT3G07000, AT3G07025, AT3G07090, AT3G07110, AT3G07115, AT3G07120, AT3G07150, AT3G07210, AT3G07230, AT3G07290, AT3G07310, AT3G07320, AT3G07500, AT3G07510,
AT3G07540, AT3G07568, AT3G07620, AT3G07690, AT3G07710, AT3G07720, AT3G07760, AT3G07810, AT3G07820, AT3G07870, AT3G07920, AT3G07930, AT3G08030, AT3G08570, AT3G08600, AT3G08610, AT3G08620, AT3G08650, AT3G08660, AT3G08762, AT3G08943, AT3G08947, AT3G09010, AT3G09040, AT3G09050,
AT3G09120, AT3G09130, AT3G09140, AT3G09160, AT3G09340, AT3G09360, AT3G09380, AT3G09440, AT3G09505, AT3G09540, AT3G09550, AT3G09570, AT3G09735, AT3G09800, AT3G09970, AT3G09980, AT3G10015, AT3G10040, AT3G10120, AT3G10130, AT3G10185, AT3G10290, AT3G10300, AT3G10330, AT3G10526,
AT3G10585, AT3G10750, AT3G10760, AT3G10770, AT3G10780, AT3G10790, AT3G10880, AT3G10915, AT3G10930, AT3G10986, AT3G10990, AT3G11000, AT3G11180, AT3G11210, AT3G11230, AT3G11385, AT3G11390, AT3G11402, AT3G11405, AT3G11490, AT3G11560, AT3G11600, AT3G11680, AT3G11690, AT3G11740,
AT3G11760, AT3G11773, AT3G11830, AT3G11860, AT3G11880, AT3G11930, AT3G12040, AT3G12180, AT3G12190, AT3G12210, AT3G12345, AT3G12350, AT3G12430, AT3G12470, AT3G12620, AT3G12685, AT3G12730, AT3G12760, AT3G12835, AT3G12840, AT3G12870, AT3G12880, AT3G12910, AT3G12915, AT3G12950,
AT3G12965, AT3G13000, AT3G13010, AT3G13020, AT3G13061, AT3G13062, AT3G13180, AT3G13190, AT3G13227, AT3G13277, AT3G13310, AT3G13335, AT3G13340, AT3G13403, AT3G13404, AT3G13430, AT3G13480, AT3G13500, AT3G13510, AT3G13525, AT3G13560, AT3G13580, AT3G13594, AT3G13630, AT3G13650,
AT3G13660, AT3G13662, AT3G13700, AT3G13740, AT3G13760, AT3G13770, AT3G13800, AT3G13820, AT3G13880, AT3G13898, AT3G13900, AT3G13910, AT3G13930, AT3G13950, AT3G13980, AT3G13990, AT3G14075, AT3G14100, AT3G14170, AT3G14172, AT3G14185, AT3G14190, AT3G14205, AT3G14250, AT3G14260,
AT3G14360, AT3G14390, AT3G14410, AT3G14430, AT3G14475, AT3G14480, AT3G14595, AT3G14700, AT3G14730, AT3G14780, AT3G14840, AT3G14855, AT3G14860, AT3G14880, AT3G15220, AT3G15240, AT3G15260, AT3G15300, AT3G15350, AT3G15351, AT3G15356, AT3G15357, AT3G15359, AT3G15380, AT3G15395,
AT3G15410, AT3G15420, AT3G15430, AT3G15440, AT3G15450, AT3G15460, AT3G15480, AT3G15490, AT3G15530, AT3G15578, AT3G15650, AT3G15680, AT3G15690, AT3G15740, AT3G15750, AT3G15800, AT3G15870, AT3G15890, AT3G15940, AT3G15980, AT3G16010, AT3G16020, AT3G16060, AT3G16070, AT3G16160,
AT3G16180, AT3G16210, AT3G16220, AT3G16230, AT3G16280, AT3G16330, AT3G16350, AT3G16530, AT3G16552, AT3G16555, AT3G16560, AT3G16565, AT3G16580, AT3G16660, AT3G16800, AT3G16820, AT3G16880, AT3G16940, AT3G16970, AT3G17060, AT3G17080, AT3G17100, AT3G17120, AT3G17155, AT3G17190,
AT3G17250, AT3G17261, AT3G17265, AT3G17270, AT3G17340, AT3G17350, AT3G17370, AT3G17380, AT3G17400, AT3G17410, AT3G17490, AT3G17500, AT3G17550, AT3G17560, AT3G17570, AT3G17580, AT3G17680, AT3G17740, AT3G17750, AT3G17800, AT3G17940, AT3G17950, AT3G18020, AT3G18050, AT3G18180,
AT3G18210, AT3G18215, AT3G18230, AT3G18300, AT3G18420, AT3G18450, AT3G18470, AT3G18500, AT3G18580, AT3G18640, AT3G18670, AT3G18680, AT3G18700, AT3G18770, AT3G18773, AT3G18900, AT3G18930, AT3G18940, AT3G18950, AT3G19030, AT3G19035, AT3G19055, AT3G19070, AT3G19085, AT3G19100,
AT3G19230, AT3G19235, AT3G19240, AT3G19274, AT3G19330, AT3G19340, AT3G19360, AT3G19370, AT3G19460, AT3G19500, AT3G19530, AT3G19540, AT3G19550, AT3G19680, AT3G19790, AT3G19800, AT3G19850, AT3G19900, AT3G20010, AT3G20030, AT3G20155, AT3G20180, AT3G20200, AT3G20260, AT3G20270,
AT3G20380, AT3G20390, AT3G20450, AT3G20490, AT3G20620, AT3G20640, AT3G20730, AT3G20760, AT3G20898, AT3G20920, AT3G20930, AT3G20966, AT3G21080, AT3G21100, AT3G21140, AT3G21170, AT3G21215, AT3G21310, AT3G21330, AT3G21338, AT3G21390, AT3G21410, AT3G21540, AT3G21600, AT3G21610,
AT3G21620, AT3G21650, AT3G21710, AT3G21770, AT3G21810, AT3G21910, AT3G21950, AT3G21970, AT3G22020, AT3G22022, AT3G22070, AT3G22072, AT3G22080, AT3G22090, AT3G22100, AT3G22104, AT3G22142, AT3G22150, AT3G22220, AT3G22260, AT3G22270, AT3G22345, AT3G22415, AT3G22436, AT3G22440,
AT3G22520, AT3G22530, AT3G22540, AT3G22550, AT3G22580, AT3G22600, AT3G22620, AT3G22710, AT3G22720, AT3G22723, AT3G22800, AT3G22810, AT3G22845, AT3G22850, AT3G22870, AT3G22940, AT3G22968, AT3G22970, AT3G23160, AT3G23170, AT3G23172, AT3G23190, AT3G23200, AT3G23300, AT3G23310,
AT3G23320, AT3G23360, AT3G23390, AT3G23420, AT3G23605, AT3G23690, AT3G23760, AT3G23770, AT3G23860, AT3G23870, AT3G23910, AT3G23930, AT3G23940, AT3G23955, AT3G23960, AT3G24110, AT3G24180, AT3G24210, AT3G24250, AT3G24330, AT3G24420, AT3G24518, AT3G24530, AT3G24535, AT3G24542,
AT3G24600, AT3G24610, AT3G24612, AT3G24614, AT3G24615, AT3G24700, AT3G24780, AT3G24840, AT3G25030, AT3G25090, AT3G25120, AT3G25130, AT3G25150, AT3G25160, AT3G25190, AT3G25200, AT3G25210, AT3G25233, AT3G25240, AT3G25260, AT3G25400, AT3G25430, AT3G25460, AT3G25470, AT3G25490,
AT3G25577, AT3G25580, AT3G25590, AT3G25597, AT3G25610, AT3G25640, AT3G25660, AT3G25670, AT3G25700, AT3G25720, AT3G25727, AT3G25750, AT3G25790, AT3G25795, AT3G25850, AT3G25870, AT3G25910, AT3G26000, AT3G26020, AT3G26040, AT3G26080, AT3G26340, AT3G26350, AT3G26380, AT3G26430,
AT3G26450, AT3G26460, AT3G26470, AT3G26510, AT3G26511, AT3G26560, AT3G26561, AT3G26590, AT3G26612, AT3G26670, AT3G26747, AT3G26750, AT3G26760, AT3G26800, AT3G26820, AT3G26890, AT3G26934, AT3G26935, AT3G26950, AT3G27025, AT3G27027, AT3G27040, AT3G27050, AT3G27090, AT3G27100,
AT3G27150, AT3G27230, AT3G27290, AT3G27320, AT3G27329, AT3G27330, AT3G27340, AT3G27350, AT3G27390, AT3G27400, AT3G27416, AT3G27420, AT3G27490, AT3G27570, AT3G27590, AT3G27630, AT3G27640, AT3G27700, AT3G27809, AT3G27835, AT3G27860, AT3G27884, AT3G28140, AT3G28155, AT3G28216,
AT3G28220, AT3G28243, AT3G28250, AT3G28280, AT3G28310, AT3G28330, AT3G28520, AT3G28530, AT3G28540, AT3G28550, AT3G28580, AT3G28600, AT3G28610, AT3G28620, AT3G28640, AT3G28660, AT3G28680, AT3G28700, AT3G28710, AT3G28715, AT3G28760, AT3G28770, AT3G28820, AT3G28850, AT3G28870,
AT3G28899, AT3G28925, AT3G28950, AT3G28958, AT3G28960, AT3G29034, AT3G29036, AT3G29050, AT3G29075, AT3G29080, AT3G29130, AT3G29170, AT3G29180, AT3G29255, AT3G29270, AT3G29310, AT3G29410, AT3G29431, AT3G29633, AT3G29797, AT3G29830, AT3G30220, AT3G30230, AT3G30235, AT3G30247,
AT3G30280, AT3G30300, AT3G30345, AT3G30391, AT3G30730, AT3G30778, AT3G30820, AT3G30840, AT3G32036, AT3G32040, AT3G32130, AT3G32160, AT3G32180, AT3G32940, AT3G32980, AT3G33187, AT3G33528, AT3G33530, AT3G41761, AT3G42130, AT3G42155, AT3G42160, AT3G42565, AT3G42660, AT3G42728,
AT3G42780, AT3G42830, AT3G42850, AT3G42860, AT3G42940, AT3G43150, AT3G43220, AT3G43270, AT3G43291, AT3G43402, AT3G43430, AT3G43431, AT3G43490, AT3G43610, AT3G43623, AT3G43670, AT3G43750, AT3G43833, AT3G43840, AT3G43890, AT3G43900, AT3G43960, AT3G44070, AT3G44080, AT3G44090,
AT3G44091, AT3G44150, AT3G44171, AT3G44220, AT3G44240, AT3G44280, AT3G44440, AT3G44580, AT3G44690, AT3G44760, AT3G44780, AT3G44800, AT3G44820, AT3G44830, AT3G44955, AT3G44960, AT3G44970, AT3G45080, AT3G45160, AT3G45190, AT3G45210, AT3G45230, AT3G45243, AT3G45248, AT3G45252,
AT3G45275, AT3G45285, AT3G45330, AT3G45390, AT3G45400, AT3G45420, AT3G45430, AT3G45443, AT3G45460, AT3G45525, AT3G45555, AT3G45570, AT3G45580, AT3G45620, AT3G45630, AT3G45670, AT3G45740, AT3G45800, AT3G45810, AT3G45830, AT3G45851, AT3G45990, AT3G46110, AT3G46190, AT3G46240,
AT3G46300, AT3G46420, AT3G46570, AT3G46630, AT3G46680, AT3G46690, AT3G46700, AT3G46720, AT3G46730, AT3G46800, AT3G46875, AT3G46880, AT3G46890, AT3G46901, AT3G46910, AT3G46990, AT3G47050, AT3G47120, AT3G47130, AT3G47140, AT3G47150, AT3G47160, AT3G47200, AT3G47210, AT3G47250,
AT3G47295, AT3G47400, AT3G47560, AT3G47570, AT3G47590, AT3G47610, AT3G47800, AT3G47910, AT3G47980, AT3G48030, AT3G48060, AT3G48131, AT3G48180, AT3G48185, AT3G48205, AT3G48208, AT3G48220, AT3G48230, AT3G48240, AT3G48275, AT3G48390, AT3G48420, AT3G48440, AT3G48480, AT3G48510,
AT3G48540, AT3G48550, AT3G48570, AT3G48745, AT3G48840, AT3G48970, AT3G48980, AT3G49060, AT3G49115, AT3G49140, AT3G49142, AT3G49150, AT3G49200, AT3G49210, AT3G49220, AT3G49307, AT3G49350, AT3G49410, AT3G49450, AT3G49480, AT3G49540, AT3G49650, AT3G49710, AT3G49790, AT3G49796,
AT3G49800, AT3G49810, AT3G49820, AT3G49890, AT3G49930, AT3G49950, AT3G50020, AT3G50030, AT3G50040, AT3G50050, AT3G50090, AT3G50120, AT3G50150, AT3G50180, AT3G50190, AT3G50200, AT3G50340, AT3G50350, AT3G50380, AT3G50390, AT3G50400, AT3G50505, AT3G50570, AT3G50620, AT3G50650,
AT3G50651, AT3G50665, AT3G50695, AT3G50710, AT3G50730, AT3G50751, AT3G50780, AT3G50800, AT3G50808, AT3G50810, AT3G50840, AT3G50845, AT3G50860, AT3G50880, AT3G50910, AT3G50940, AT3G51057, AT3G51070, AT3G51075, AT3G51130, AT3G51150, AT3G51230, AT3G51265, AT3G51290, AT3G51320,
AT3G51325, AT3G51340, AT3G51370, AT3G51390, AT3G51620, AT3G51632, AT3G51670, AT3G51710, AT3G51720, AT3G51750, AT3G51950, AT3G51980, AT3G51990, AT3G52072, AT3G52240, AT3G52250, AT3G52260, AT3G52285, AT3G52330, AT3G52360, AT3G52480, AT3G52490, AT3G52500, AT3G52510, AT3G52520,
AT3G52561, AT3G52580, AT3G52610, AT3G52630, AT3G52740, AT3G52748, AT3G52790, AT3G52800, AT3G52870, AT3G52900, AT3G52905, AT3G52920, AT3G52990, AT3G53010, AT3G53065, AT3G53070, AT3G53190, AT3G53235, AT3G53320, AT3G53330, AT3G53342, AT3G53560, AT3G53600, AT3G53690, AT3G53820,
AT3G53850, AT3G53950, AT3G53960, AT3G54080, AT3G54120, AT3G54150, AT3G54160, AT3G54190, AT3G54200, AT3G54210, AT3G54270, AT3G54290, AT3G54390, AT3G54410, AT3G54440, AT3G54470, AT3G54500, AT3G54510, AT3G54550, AT3G54570, AT3G54625, AT3G54630, AT3G54680, AT3G54740, AT3G54760,
AT3G54780, AT3G54830, AT3G54925, AT3G55020, AT3G55050, AT3G55080, AT3G55350, AT3G55410, AT3G55420, AT3G55430, AT3G55520, AT3G55570, AT3G55640, AT3G55677, AT3G55720, AT3G55780, AT3G55890, AT3G55930, AT3G55940, AT3G55960, AT3G56180, AT3G56230, AT3G56370, AT3G56408, AT3G56410,
AT3G56430, AT3G56460, AT3G56470, AT3G56480, AT3G56510, AT3G56520, AT3G56540, AT3G56570, AT3G56580, AT3G56590, AT3G56600, AT3G56610, AT3G56730, AT3G56760, AT3G56790, AT3G56810, AT3G56930, AT3G57010, AT3G57072, AT3G57120, AT3G57160, AT3G57200, AT3G57210, AT3G57220, AT3G57250,
AT3G57310, AT3G57370, AT3G57380, AT3G57400, AT3G57450, AT3G57460, AT3G57490, AT3G57500, AT3G57590, AT3G57600, AT3G57630, AT3G57640, AT3G57710, AT3G57720, AT3G57780, AT3G57830, AT3G57880, AT3G57930, AT3G57940, AT3G57950, AT3G57965, AT3G57970, AT3G57990, AT3G58020, AT3G58030,
AT3G58080, AT3G58200, AT3G58210, AT3G58220, AT3G58240, AT3G58270, AT3G58290, AT3G58310, AT3G58320, AT3G58380, AT3G58400, AT3G58420, AT3G58590, AT3G58630, AT3G58670, AT3G58690, AT3G58720, AT3G58730, AT3G58760, AT3G58770, AT3G58800, AT3G58877, AT3G58880, AT3G58890, AT3G59020,
AT3G59070, AT3G59080, AT3G59110, AT3G59150, AT3G59210, AT3G59230, AT3G59290, AT3G59300, AT3G59320, AT3G59340, AT3G59350, AT3G59370, AT3G59440, AT3G59450, AT3G59460, AT3G59540, AT3G59570, AT3G59580, AT3G59590, AT3G59610, AT3G59620, AT3G59660, AT3G59670, AT3G59680, AT3G59730,
AT3G59740, AT3G59750, AT3G59765, AT3G59850, AT3G59880, AT3G59890, AT3G59926, AT3G59980, AT3G60070, AT3G60075, AT3G60080, AT3G60210, AT3G60245, AT3G60260, AT3G60310, AT3G60320, AT3G60450, AT3G60520, AT3G60580, AT3G60590, AT3G60670, AT3G60680, AT3G60700, AT3G60710, AT3G60790,
AT3G60800, AT3G60810, AT3G60850, AT3G61010, AT3G61100, AT3G61105, AT3G61170, AT3G61280, AT3G61310, AT3G61389, AT3G61390, AT3G61571, AT3G61610, AT3G61660, AT3G61670, AT3G61690, AT3G61700, AT3G61723, AT3G61790, AT3G61820, AT3G61825, AT3G61840, AT3G61898, AT3G61900, AT3G61920,
AT3G61947, AT3G61950, AT3G61960, AT3G61962, AT3G62010, AT3G62040, AT3G62050, AT3G62060, AT3G62070, AT3G62080, AT3G62200, AT3G62270, AT3G62380, AT3G62400, AT3G62422, AT3G62460, AT3G62499, AT3G62500, AT3G62530, AT3G62580, AT3G62630, AT3G62790, AT3G62820, AT3G62870, AT3G62900,
AT3G62907, AT3G62930, AT3G62960, AT3G62970, AT3G62988, AT3G62990, AT3G63003, AT3G63006, AT3G63020, AT3G63050, AT3G63070, AT3G63090, AT3G63233, AT3G63240, AT3G63270, AT3G63340, AT3G63450, AT3G66652, AT4G00130, AT4G00160, AT4G00250, AT4G00270, AT4G00305, AT4G00320, AT4G00560,
AT4G00755, AT4G00840, AT4G00872, AT4G00880, AT4G00890, AT4G00893, AT4G00895, AT4G00905, AT4G00910, AT4G00940, AT4G00955, AT4G00960, AT4G01090, AT4G01130, AT4G01150, AT4G01400, AT4G01410, AT4G01455, AT4G01460, AT4G01575, AT4G01580, AT4G01593, AT4G01610, AT4G01671, AT4G01735,
AT4G01740, AT4G01860, AT4G01865, AT4G01895, AT4G01960, AT4G02005, AT4G02030, AT4G02055, AT4G02100, AT4G02160, AT4G02170, AT4G02180, AT4G02200, AT4G02210, AT4G02220, AT4G02325, AT4G02410, AT4G02425, AT4G02480, AT4G02540, AT4G02610, AT4G02620, AT4G02630, AT4G02660, AT4G02690,
AT4G02860, AT4G02940, AT4G02950, AT4G03010, AT4G03020, AT4G03040, AT4G03115, AT4G03120, AT4G03140, AT4G03230, AT4G03260, AT4G03285, AT4G03340, AT4G03360, AT4G03370, AT4G03420, AT4G03566, AT4G03635, AT4G03811, AT4G03827, AT4G04180, AT4G04200, AT4G04260, AT4G04315, AT4G04320,
AT4G04340, AT4G04460, AT4G04630, AT4G04650, AT4G04670, AT4G04690, AT4G04730, AT4G04745, AT4G04750, AT4G04925, AT4G04953, AT4G04957, AT4G04960, AT4G04972, AT4G04990, AT4G05018, AT4G05060, AT4G05150, AT4G05170, AT4G05220, AT4G05260, AT4G05265, AT4G05270, AT4G05497, AT4G05523,
AT4G05540, AT4G05620, AT4G05632, AT4G06490, AT4G06536, AT4G06599, AT4G06676, AT4G06688, AT4G07524, AT4G07786, AT4G07820, AT4G07825, AT4G07950, AT4G08025, AT4G08039, AT4G08160, AT4G08170, AT4G08176, AT4G08330, AT4G08345, AT4G08450, AT4G08455, AT4G08460, AT4G08520, AT4G08530,
AT4G08570, AT4G08593, AT4G08630, AT4G08640, AT4G08690, AT4G08850, AT4G08868, AT4G08910, AT4G08967, AT4G08990, AT4G09040, AT4G09070, AT4G09090, AT4G09130, AT4G09150, AT4G09160, AT4G09170, AT4G09340, AT4G09360, AT4G09462, AT4G09490, AT4G09500, AT4G09640, AT4G09660, AT4G09880,
AT4G09930, AT4G09950, AT4G09965, AT4G09970, AT4G10130, AT4G10140, AT4G10150, AT4G10160, AT4G10190, AT4G10260, AT4G10265, AT4G10270, AT4G10300, AT4G10360, AT4G10390, AT4G10480, AT4G10490, AT4G10507, AT4G10603, AT4G10613, AT4G10630, AT4G10650, AT4G10680, AT4G10720, AT4G10730,
AT4G10740, AT4G10750, AT4G10890, AT4G10925, AT4G10940, AT4G11120, AT4G11160, AT4G11170, AT4G11211, AT4G11270, AT4G11320, AT4G11400, AT4G11430, AT4G11440, AT4G11450, AT4G11521, AT4G11550, AT4G11560, AT4G11570, AT4G11680, AT4G11690, AT4G11750, AT4G11790, AT4G11800, AT4G11810,
AT4G11860, AT4G11910, AT4G11950, AT4G11970, AT4G11990, AT4G12060, AT4G12090, AT4G12100, AT4G12140, AT4G12150, AT4G12170, AT4G12240, AT4G12334, AT4G12360, AT4G12405, AT4G12450, AT4G12580, AT4G12670, AT4G12690, AT4G12790, AT4G12820, AT4G12825, AT4G12830, AT4G12840, AT4G12850,
AT4G12890, AT4G12917, AT4G12950, AT4G12980, AT4G13000, AT4G13030, AT4G13130, AT4G13170, AT4G13180, AT4G13190, AT4G13245, AT4G13261, AT4G13266, AT4G13330, AT4G13360, AT4G13450, AT4G13490, AT4G13505, AT4G13530, AT4G13575, AT4G13580, AT4G13590, AT4G13600, AT4G13620, AT4G13650,
AT4G13690, AT4G13710, AT4G13720, AT4G13730, AT4G13780, AT4G13820, AT4G13918, AT4G13960, AT4G13990, AT4G14000, AT4G14020, AT4G14060, AT4G14090, AT4G14096, AT4G14160, AT4G14200, AT4G14226, AT4G14240, AT4G14250, AT4G14251, AT4G14272, AT4G14290, AT4G14300, AT4G14301, AT4G14320,
AT4G14330, AT4G14342, AT4G14350, AT4G14360, AT4G14370, AT4G14380, AT4G14403, AT4G14415, AT4G14420, AT4G14450, AT4G14530, AT4G14548, AT4G14615, AT4G14740, AT4G14746, AT4G14820, AT4G14930, AT4G14990, AT4G15000, AT4G15053, AT4G15061, AT4G15080, AT4G15140, AT4G15160, AT4G15165,
AT4G15242, AT4G15260, AT4G15420, AT4G15430, AT4G15460, AT4G15470, AT4G15640, AT4G15650, AT4G15660, AT4G15670, AT4G15680, AT4G15690, AT4G15700, AT4G15720, AT4G15790, AT4G15830, AT4G15840, AT4G15930, AT4G15990, AT4G16000, AT4G16024, AT4G16040, AT4G16045, AT4G16050, AT4G16080,
AT4G16090, AT4G16100, AT4G16105, AT4G16140, AT4G16141, AT4G16146, AT4G16165, AT4G16200, AT4G16442, AT4G16447, AT4G16460, AT4G16465, AT4G16470, AT4G16475, AT4G16560, AT4G16563, AT4G16580, AT4G16610, AT4G16640, AT4G16650, AT4G16680, AT4G16695, AT4G16720, AT4G16745, AT4G16748,
AT4G16750, AT4G16765, AT4G16770, AT4G16790, AT4G16807, AT4G16850, AT4G17100, AT4G17150, AT4G17180, AT4G17240, AT4G17245, AT4G17250, AT4G17360, AT4G17370, AT4G17430, AT4G17440, AT4G17486, AT4G17505, AT4G17540, AT4G17565, AT4G17590, AT4G17620, AT4G17660, AT4G17670, AT4G17720,
AT4G17760, AT4G17765, AT4G17800, AT4G17810, AT4G17900, AT4G17910, AT4G17960, AT4G17990, AT4G17998, AT4G18100, AT4G18110, AT4G18150, AT4G18180, AT4G18220, AT4G18280, AT4G18282, AT4G18340, AT4G18400, AT4G18422, AT4G18425, AT4G18465, AT4G18500, AT4G18520, AT4G18570, AT4G18590
